# TE8

Organism: Homo sapiens
Source: Harmonizome dataset CCLE Cell Line Gene CNV Profiles
Set type: cell line
Association: gene-cell line associations by copy number variation of gene across cell lines
Measurement: copy number variation by microarray

A immortal human esophagus-derived cell line cell that has the characteristics: Human cell line derived from esophageal cancer. Moderately differentiated squamous cell carcinoma. TKG0259(Deposited from Tohoku Univ.). (Cell Line Ontology, CLO_0051371)

High copy number (1018):
CABCOCO1, JMJD1C-AS1, EGR2, MRLN, ZNF365, CCDC6, MIR1296, REEP3, JMJD1C, ARID5B, ANK3, SLC16A9, NRBF2, LINC01553, ADO, TMEM26, RTKN2, ZNF98, RHOBTB1, CDK1, ZNF729, PHYHIPL, FAM13C, BICC1, HPYR1,
ASAP1, ASAP1-IT1, ASAP1-IT2, EFR3A, KCNQ3, OC90, HHLA1, ADCY8, ST3GAL1, CCDC77, GOLGA2P9, CHKA, KMT5B, TCIRG1, ALDH3B1, MIR4691, NDUFS8, DNAAF11, CSTF2T, MIR605, AGTRAP, MTHFR, ZNF517, RPL8, COMMD5,
ZNF7, ZNF250, ZNF16, C8orf33, TMED10P1, ZNF252P-AS1, ZNF252P, NPPA, NPPA-AS1, NPPB, CLCN6, CCN4, NDRG1, MIR5194, CYRIB, MBL2, SLA, TG, DKK1, PRKG1-AS1, PHF20L1, TMEM71, LINC00977, UBE2D1, TFAM,
CISD1, GSDMC, LOC642426, FAM133CP, CCNB3, AKAP4, TYW2, RNF139, FER1L6, FAM91A1, FER1L6-AS1, IPMK, ZNF99, LANCL2, VOPP1, MIR502, MIR188, MIR501, MIR532, MIR362, USP27X-DT, USP27X, MIR500A, MIR500B, MIR660,
CLCN5, FAM86C2P, MIR3924, WASHC5, SQLE, KLRC3, LINC00964, ZNF572, TMEM65, ZNF850, PRKG1, KLHL38, FBXO32, NTAQ1, ANXA13, ZHX1-C8orf76, ZHX1, ATAD2, EYA4, EGFR-AS1, EGFR, TATDN1, NDUFB9, MTSS1, ZNF492,
MIR548K, ZWINT, C11orf24, PDZD2, TBX10, WFDC8, SEC61G, WFDC6, SPINT3, EPPIN, EPPIN-WFDC6, WFDC9, WFDC10A, WFDC11, ZSWIM1, SPATA25, NEURL2, CELA3B, WFDC3, DNTTIP1, UBE2C, ZSWIM3, WFDC10B, WFDC13, PLTP,
CTSA, PCIF1, ACOT8, TNNC2, SNX21, GOLPH3, SHANK2, WFDC2, THSD4, ACY3, ALDH3B2, MTRNR2L5, TRIB1, SLC35H1, CDH22, NSMCE2, ZNF334, ZNF663P, OCSTAMP, ELMO2, MKRN7P, MMP9, CD40, IQSEC3, SYS1-DBNDD2,
CTTN, PPFIA1, DBNDD2, SYS1, TP53TG5, SLC13A3, SLC2A10, TP53RK, PIGT, SPINT4, LRP5, SLC15A5, MATN4, RBPJL, SDC4, ZNF335, R3HDML, OSER1-DT, JPH2, OSER1, ISL2, TYRO3P, NRG4, FBXO22-AS1, FBXO22, MIR4313,
CIMAP1C, DNM1P35, SLC12A5, LINC00861, STK4-DT, TOMM34, YWHAB, PABPC1L, SLPI, RIMS4, KCNK15, CCN5, LRATD2, ADA, PKIG, MIR3646, KLRC2, TTPAL, SERINC3, HNF4A, GDAP1L1, FITM2, LINC01260, WFDC5, KCNS1,
STK4, TMEM266, IDH3A, LOC91450, SH2D7, CIB2, LOC645752, NCOA5, WFDC12, PI3, SEMG2, SEMG1, L3MBTL1, SGK2, IFT52, GTSF1L, SRSF6, MYBL2, ETFA, TSPAN3, MIR3147, GUSBP10, ZNF479, MIR3616, FAM90A1,
FAM86FP, RFPL4A, SNX33, CSPG4, ZNF716, TBC1D2B, ACSBG1, NEIL1, MIR631, MAN2C1, GOLGA6D, GOLGA6C, COMMD4, PRMT2IP, LOC100130849, GOLGA6A, LOC253044, LINGO1, LINC00597, GPIHBP1, HYKK, CHRNA5, IREB2, PSMA4, PSTPIP1,
DNAJA4, SKIC8, DNM1P41, IMP3, UBE2Q2, CRABP1, CHRNA3, CHRNB4, LY6E, LY6S-AS1, AGBL1-AS1, TOX2, LOC283731, ST20-AS1, MTHFS, ST20-MTHFS, ST20, ISLR2, RCN2, ISLR, STRA6, UBL7-DT, UBL7, PPCDC, SCAMP5,
CTSH, MORF4L1, ADAMTS7, MIR184, MINAR1, TMED3, SNUPN, SIN3A, PTPN9, GOLGA6L4, LOC440300, GOLGA2P7, JRK, ADGRB1, LYPD2, SLURP1, THEM6, SEPTIN14P20, LINC01446, ARC, GML, CYP11B1, PSCA, LOC100288181, LY6K,
CYP11B2, LY6E-DT, SEMA7A, LOC729739, CYP11A1, TMEM252, PRKACG, MIR4515, TM6SF1, FXN, HCN4, PABIR1, BCL2A1, PTP4A3, EDC3, CLK3, LINC00927, ARID3B, MROH5, HMG20A, CES1P1, SCAMP2, RASGRF1, CCDC33, LOC283693,
WHAMM, FSD2, SCARNA15, CPEB1, LOC283692, LOC338963, AP3B2, FAM219B, MPI, COX5A, RPP25, HEXA-AS1, PCAT1, ANKRD34C, LOC646938, FAM135B, LINC00052, CT62, LRRC49, NEO1, GPR20, LINC01300, LOC642236, LY6H, RAMAC,
C15orf40, BTBD1, CYP1A1, CYP1A2, LMAN1L, ULK3, CPLX3, MIR4513, CSK, TMEM202, CHRAC1, GOLGA6L5P, DENND3, IL16, HPVC1, LINC00051, MIR4472-1, MIR9-3, MIR9-3HG, MIR204, LINC00928, RHCG, HEXA, TSNARE1, REC114,
NPTN, INSYN1, CD276, TBC1D21, DKFZp434L192, LOC729911, MIR630, CHD6, BNC1, ADPGK-AS1, HIGD2B, HDGFL3, PGM5-AS1, ARIH1, STARD5, TMC3, BANCR, STOML1, ZFAND6, FAH, CFAP95-DT, SMC5-DT, PEX11A, PLIN1, FADD,
CCZ1B, TLNRD1, MESD, MIR4514, CFAP95, PTAR1, CFAP161, SLC45A4, LOXL1-AS1, LOXL1, ANO1, MESP1, MESP2, WDR93, MIR5094, ANPEP, ARPIN, ARPIN-AP3S2, AP3S2, PEAK1, MAMDC2-AS1, MIR1205, AGO2, KCNK9, TICRR,
MRPS11, MRPL46, TRAPPC9, UBE2Q2P16, SH3GL3, CELF6, PKM, PARP6, RLBP1, ABHD2, FANCI, POLG, LOC100131496, GOLGA6B, SENP8, SV2B, VPS33B, NR2E3, LOC650226, HDDC3, MAN2A2, FES, FURIN, UNC45A, RCCD1,
PRC1, PRC1-AS1, CEMIP2, ARNT2, GRAMD2A, ADPGK, BBS4, C9orf57, NTSR1, MAMDC2, GDA, ENTREP1, MTAP, LINC00029, LINC01056, DET1, AEN, MIR1179, MIR3529, MIR7-2, ISG20, ABHD17C, MYO9A, MIR31, NMB,
LINC00933, WDR73, BLM, MIR549A, IFNE, SMC5, KLF9, ZSCAN2, SCAND2P, MFGE8, ACAN, HAPLN3, HELZ2, LINC00659, ABHD12, PCMTD2, OGFR, MRGBP, MIR548AP, COL9A3, DPH3P1, TCFL5, KIF7, DIDO1, BHLHE23,
GID8, SLC17A9, PHKG1, SUMF2, LINC00494, PGM5, LOC100132352, NTRK3-AS1, ABHD17B, HAR1B, PPDPF, RASEF, HAR1A, MIR124-3, C9orf85, SOX18, C20orf204, RGS19, LKAAEAR1, NPBWR2, FNDC11, PTK6, SRMS, PRPF6, ZNF512B,
SAMD10, UCKL1-AS1, MIR31HG, RFK, RPSAP9, ZFAND5, EEF1A2, TCEA2, UBE2Q2P1, ALPK3, PDE8A, MIR4326, ARFGAP1, MYT1, FLJ16779, CSE1L, CHRNA4, YTHDF1, VSTM2A-OT1, VSTM2A, ZFAT-AS1, FGF3, FGF4, CRTC3, EFL1P1,
LOC63930, TRPM3, CHCHD2, NUPR2, NKAIN4, BIRC7, MIR3196, CASC8, COL22A1, NTRK3, SNORD12C, SNORD12B, ZFAS1, SNORD12, SNORA15, CCT6A, NIPSNAP2, PSPH, ZNF623, DDX27, ZNFX1, SEPTIN14, MRPS17, ZNF713, STAU1,
GMEB2, TLE4, AGBL1, SLC28A1, TPD52L2, ABHD16B, SEC11A, MIR647, MIR1914, UCKL1, EYA2, MIR941-3, MIR941-2, MIR941-1, MIR941-4, CEMIP, DNAJC5, ZGPAT, SAXO2, GABARAPL3, MEX3B, COL20A1, SLCO4A1-AS1, SLCO4A1, PSMA7,
SS18L1, LSM14B, ZMYND8, MTG2, ZNF592, TMC1, KLHL25, MIR1276, FOXB2, UBQLN1, NRBP2, PUF60, MIR937, IDH2, SCRIB, ALDH1A1, IDNK, MIR1208, NGRN, NCOA3, TLE1, MIR133A2, MIR1-1HG, FGF7P6, MIR1-1,
CRMA, GOLGA8IP, PSAT1, MIR1257, KCNQ2, ZNF710, FKBP9P1, POU5F1B, VPS13A-AS1, GCNT1, MIR548AU, HOMER2, PREX1, PCA3, SLCO3A1, VPS13A, MIR4664, SACK1H, IQANK1, ZNF774, EFL1, NMRK1, TTLL13, GDPGP1, CIB1,
SEMA4B, OSTF1, HRH3, ARFRP1, TNFRSF6B, AGTPBP1, PRUNE2, RTEL1-TNFRSF6B, RTEL1, STMN3, MIR30D, MIR30B, LOC286094, EPPK1, FAM174B, UBE2V1, ZFAT, PEDS1-UBE2V1, PEDS1, SPATA31D5P, SPATA31D4, SPATA31D3, SPATA31D1, PCDH15, C9orf40,
CARNMT1, SCX, HSF1, BOP1, DGAT1, GNA14, CATSPERQ, SCRT1, LIME1, SLC2A4RG, KCNB1, OR4F4, AQP7P1, PIP5K1B, MIR661, CCDC166, LINC02878, MAPK15, MYEOV, GOLM1, EXOSC4, SHARPIN, MAF1, CYC1, WDR97,
GRINA, GPAA1, PARP10, SPATC1, OPLAH, RORB, PTGIS, MIR4758, HNRNPK, QNG1, RMI1, MIR7-1, GKAP1, C15orf32, ST8SIA2, LOC100507217, LINC00930, ARFGEF2, PGM5P2, RBBP8NL, RGMA, TRERNA1, SULF2, SLC52A2, FBXL6,
FRMD3, SPATA2, LETR1, LINC00924, IQGAP1, RPS21, CABLES2, PPP1R16A, ADNP, BCAS4, DPM1, KCNG1, ZNF34, ZNF251, MOCS3, PTGER4P2-CDK2AP2P2, FAM27B, PVT1, LRRC24, LRRC14, C8orf82, ARHGAP39, RECQL4, SLC33A2, GPT,
RNF114, SLC28A3, ZBTB46, MIR3175, PLEC, NAA35, ZNF707, LOC389765, TRPM6, LINC00923, LTO1, FGF19, CCND1, SLC39A4, ZNG1F, FOXD4L6, VPS28, KHDRBS3, CPSF1, MIR939, MIR1234, ADCK5, TONSL, MROH1, OSBPL2,
HGH1, LOC440896, GATA5, SLC9A8, CEP78, MIR645, FOXH1, ADRM1, SNAI1, LAMA5, PML, TAF4, MIR1207, KIFC2, FLJ20518, LINC01134, ASB9P1, ANXA1, NUTM2G, B4GALT5, SMIM1, GFOD3P, CCDC27, LRRC47, DFFB,
C1orf174, CEP104, NTRK2, FAM74A4, ANKRD20A1, RIPOR3, PARD6B, CHD2, ANKRD20A4P, MIR646HG, GINS1, MIR1206, ARRDC4, OPRL1, LOC284661, POM121L12, IER5L, CEBPB, ANP32B, EDN3, SH3GLB2, C9orf50, TGFBR1, NTMT1, ASB6,
ALG2, SEC61B, BRINP1, DOLPP1, CRAT, MIGA2, PTPA, COL15A1, MIR1204, ZNF462, WRAP73, TPRG1L, CDH26, PTPN1, TP73, TUT7, ISCA1, LOC100506384, LINC01270, TDRD7, TMOD1, LOC286359, MIR4533, ZFTRAF1, ZNF510,
LINC01346, ZNF728, ATP9A, SALL4, MIR4689, AJAP1, LINC00963, DFFA, CORT, CENPS-CORT, CENPS, LOC441454, PPP3R2, RNF20, TOR1A, TOR1B, C9orf78, HEMGN, TRMO, SLC71A3P, TRIM14, NANS, GALNT12, RAB14, FOXE1,
DOLK, KIF27, TMEM38B, ZNF831, NUP188, XPA, NCBP1, LINC02913, C5, POTEF, MIR4417, PPP1R3D, FAM217B, MIR551A, PHACTR3, SYCP2, NELFCD, SLMO2-ATP5E, PRELID3B, TUBB1, CTSZ, ATP5F1E, SLC25A51P1, PGAP4, TSTD2,
CTSV, TARDBP, MASP2, CIROZ, RBP7, GAS2L1P2, VAMP3, UTS2, PER3, CCDC180, NR2F2, MIR1469, PTGES, MIR4714, LOC440173, LOC494127, GAS1, LINC02872, LOC100506834, ACOT7, ANGPTL7, MTOR-AS1, TLR4, UBIAD1, PRRX2,
GOLGA6L9, FAM169BP, RPS17, ZNF782, LOC100132781, TMEFF1, CAVIN4, MIR147A, STOM, GSN, SELENOS, GRIN3A, LOC100507472, SNRPA1, HABP4, RAD23B, CNTRL, FBXW2, LOC100288842, PSMD5, TAL2, DAPK1, CUTALP, ANKS6, FKTN,
PHF19, SPATA8, ALDH1A3, ADAMTSL3, MSANTD3, SPOUT1, ENDOG, PHYHD1, LRRC8A, ZER1, ZDHHC12, LOC100506100, TBC1D13, KLF4, GCNT7, RTF2, FAM209B, FAM209A, LYNX1, SET, PKN3, MIR34A, LY6D, MTOR, SRM,
EXOSC10, SNORA70C, DRAXIN, MAD2L2, FBXO2, FBXO6, DISP3, GPR157, NLGN1, CTSL3P, CASZ1, CTSL, AURKA, CASS4, CSTF1, MIMS2, PGD

Low copy number (98):
- RETREG3 (reticulophagy regulator family member 3)
- HCRTR2 (hypocretin receptor 2)
- LTBP3 (latent transforming growth factor beta binding protein 3)
- SACK1B (scaffolding CK1 anchoring protein B)
- HLA-DRB5 (major histocompatibility complex, class II, DR beta 5)
- WDR7 (WD repeat domain 7)
- TINAG (tubulointerstitial nephritis antigen)
- MLIP (muscular LMNA interacting protein)
- SRP72 (signal recognition particle 72)
- C9orf153 (chromosome 9 open reading frame 153)
- SLC4A7 (solute carrier family 4 member 7)
- POTEH (POTE ankyrin domain family member H)
- PRMT2 (protein arginine methyltransferase 2)
- ATP10A (ATPase phospholipid transporting 10A (putative))
- AKT3 (AKT serine/threonine kinase 3)
- RIT2 (Ras like without CAAX 2)
- PPIP5K1 (diphosphoinositol pentakisphosphate kinase 1)
- PROKR1 (prokineticin receptor 1)
- NALF1 (NALCN channel auxiliary factor 1)
- RHEX (regulator of hemoglobinization and erythroid cell expansion)
- GUSBP4 (GUSB pseudogene 4)
- F13A1 (coagulation factor XIII A chain)
- USP20 (ubiquitin specific peptidase 20)
- L3MBTL3 (L3MBTL histone methyl-lysine binding protein 3)
- CKMT1B (creatine kinase, mitochondrial 1B)
- CWF19L2 (CWF19 like cell cycle control factor 2)
- HLA-DRB6 (major histocompatibility complex, class II, DR beta 6 (pseudogene))
- MYT1L (myelin transcription factor 1 like)
- WLS (Wnt ligand secretion mediator)
- GNG12-AS1 (GNG12, DIRAS3 and WLS antisense RNA 1)
- TMEM41B (transmembrane protein 41B)
- SMG1P3 (SMG1 pseudogene 3)
- NPIPB3 (nuclear pore complex interacting protein family member B3)
- LOC100190986 (uncharacterized LOC100190986)
- SLC7A5P2 (solute carrier family 7 member 5 pseudogene 2)
- LOC401134
- PRKCH (protein kinase C eta)
- CAMK2D (calcium/calmodulin dependent protein kinase II delta)
- SRP19 (signal recognition particle 19)
- CATSPER2 (cation channel sperm associated 2)
- CABLES1 (Cdk5 and Abl enzyme substrate 1)
- STRC (stereocilin)
- CNTN3 (contactin 3)
- LOC729732 (uncharacterized LOC729732)
- RMC1 (regulator of MON1-CCZ1)
- NPC1 (NPC intracellular cholesterol transporter 1)
- CABYR (calcium binding tyrosine phosphorylation regulated)
- ANKRD29 (ankyrin repeat domain 29)
- RIOK3 (RIO kinase 3)
- MIR320C2 (microRNA 320c-2)
- TTC39C (tetratricopeptide repeat domain 39C)
- AGMO (alkylglycerol monooxygenase)
- LAMA3 (laminin subunit alpha 3)
- IMPACT (impact RWD domain protein)
- HRH4 (histamine receptor H4)
- OSBPL1A (oxysterol binding protein like 1A)
- TOP6BL (TOP6B like initiator of meiotic double strand breaks)
- RCE1 (Ras converting CAAX endopeptidase 1)
- LRFN4 (leucine rich repeat and fibronectin type III domain containing 4)
- SLC29A2 (solute carrier family 29 member 2)
- BRMS1 (BRMS1 transcriptional repressor and anoikis regulator)
- B3GNT1
- RIN1 (Ras and Rab interactor 1)
- CD248 (CD248 molecule)
- SLC35D4 (solute carrier family 35 member D4)
- LOC729950
- SSH3 (slingshot protein phosphatase 3)
- ANKRD13D (ankyrin repeat domain 13D)
- ACTN3 (actinin alpha 3)
- RBM14 (RNA binding motif protein 14)
- CCDC87 (coiled-coil domain containing 87)
- CCS (copper chaperone for superoxide dismutase)
- ZDHHC24 (zDHHC palmitoyltransferase 24)
- TMEM134 (transmembrane protein 134)
- GPR152 (G protein-coupled receptor 152)
- CDK2AP2 (cyclin dependent kinase 2 associated protein 2)
- CORO1B (coronin 1B)
- RPS6KB2 (ribosomal protein S6 kinase B2)
- PTPRCAP (protein tyrosine phosphatase receptor type C associated protein)
- CABP4 (calcium binding protein 4)
- CARNS1 (carnosine synthase 1)
- CABP2 (calcium binding protein 2)
- RBM4 (RNA binding motif protein 4)
- RBM4B (RNA binding motif protein 4B)
- RBM14-RBM4 (RBM14-RBM4 readthrough)
- SPTBN2 (spectrin beta, non-erythrocytic 2)
- BBS1 (Bardet-Biedl syndrome 1)
- NPAS4 (neuronal PAS domain protein 4)
- TBC1D3C (TBC1 domain family member 3C)
- CNIH2 (cornichon family AMPA receptor auxiliary protein 2)
- YIF1A (Yip1 interacting factor homolog A, membrane trafficking protein)
- PACS1 (phosphofurin acidic cluster sorting protein 1)
- TMEM151A (transmembrane protein 151A)
- KLC2 (kinesin light chain 2)
- RAB1B (RAB1B, member RAS oncogene family)
- SS18 (SS18 subunit of BAF chromatin remodeling complex)
- PSMA8 (proteasome 20S subunit alpha 8)
- TBC1D10C (TBC1 domain family member 10C)
